# Chromosome 17

Organism: Homo sapiens
Source: miEAA, miRBase Chromosomes mature

microRNAs (177):
hsa-miR-6778-3p, hsa-miR-4724-5p, hsa-miR-744-5p, hsa-miR-5010-3p, hsa-miR-4723-5p, hsa-miR-497-5p, hsa-miR-548d-5p, hsa-miR-196a-1-3p, hsa-miR-4316, hsa-miR-10a-3p, hsa-miR-6165, hsa-miR-1180-3p, hsa-miR-4523, hsa-miR-3065-5p, hsa-miR-636, hsa-miR-4739, hsa-miR-338-5p, hsa-miR-193a-5p, hsa-miR-6516-5p, hsa-miR-8059, hsa-miR-4731-5p, hsa-miR-33b-3p, hsa-miR-4726-3p, hsa-miR-195-3p, hsa-miR-1268b,
hsa-miR-3184-3p, hsa-miR-10226, hsa-miR-144-3p, hsa-miR-3065-3p, hsa-miR-4738-5p, hsa-miR-6780a-3p, hsa-miR-3678-3p, hsa-miR-6884-3p, hsa-miR-144-5p, hsa-miR-1253, hsa-miR-142-5p, hsa-miR-744-3p, hsa-miR-548bc, hsa-miR-21-5p, hsa-miR-4728-3p, hsa-miR-22-3p, hsa-miR-6780a-5p, hsa-miR-152-3p, hsa-miR-4729, hsa-miR-324-5p, hsa-miR-4727-3p, hsa-miR-4730, hsa-miR-634, hsa-miR-4520-5p, hsa-miR-3678-5p,
hsa-miR-5047, hsa-miR-1288-3p, hsa-miR-4740-3p, hsa-miR-548d-3p, hsa-miR-4525, hsa-miR-635, hsa-miR-4728-5p, hsa-miR-3064-3p, hsa-miR-193a-3p, hsa-miR-6787-3p, hsa-miR-5089-5p, hsa-miR-548at-5p, hsa-miR-4723-3p, hsa-miR-548at-3p, hsa-miR-3185, hsa-miR-301a-5p, hsa-miR-6777-5p, hsa-miR-3614-3p, hsa-miR-4732-3p, hsa-miR-6782-5p, hsa-miR-423-5p, hsa-miR-6867-3p, hsa-miR-365b-5p, hsa-miR-6866-5p, hsa-miR-4734,
hsa-miR-6883-3p, hsa-miR-338-3p, hsa-miR-423-3p, hsa-miR-6865-3p, hsa-miR-6778-5p, hsa-miR-4315, hsa-miR-6868-5p, hsa-miR-4733-3p, hsa-miR-4726-5p, hsa-miR-3184-5p, hsa-miR-1180-5p, hsa-miR-4727-5p, hsa-miR-10a-5p, hsa-miR-142-3p, hsa-miR-6776-5p, hsa-miR-3186-5p, hsa-miR-212-3p, hsa-miR-324-3p, hsa-miR-1250-3p, hsa-miR-22-5p, hsa-miR-454-5p, hsa-miR-212-5p, hsa-miR-6080, hsa-miR-6783-5p, hsa-miR-4521,
hsa-miR-4314, hsa-miR-633, hsa-miR-301a-3p, hsa-miR-378j, hsa-miR-6787-5p, hsa-miR-451b, hsa-miR-4731-3p, hsa-miR-3615, hsa-miR-6779-3p, hsa-miR-2909, hsa-miR-6884-5p, hsa-miR-3614-5p, hsa-miR-548aa, hsa-miR-4736, hsa-miR-2117, hsa-miR-6867-5p, hsa-miR-451a, hsa-miR-4740-5p, hsa-miR-6781-5p, hsa-miR-3186-3p, hsa-miR-4724-3p, hsa-miR-6784-3p, hsa-miR-6785-3p, hsa-miR-4524a-3p, hsa-miR-4522,
hsa-miR-1250-5p, hsa-miR-196a-5p, hsa-miR-1203, hsa-miR-6786-5p, hsa-miR-6786-3p, hsa-miR-6866-3p, hsa-miR-33b-5p, hsa-miR-4520-2-3p, hsa-miR-6785-5p, hsa-miR-6776-3p, hsa-miR-6883-5p, hsa-miR-6864-5p, hsa-miR-4732-5p, hsa-miR-365b-3p, hsa-miR-6510-3p, hsa-miR-4737, hsa-miR-6782-3p, hsa-miR-3183, hsa-miR-6781-3p, hsa-miR-4733-5p, hsa-miR-132-5p, hsa-miR-497-3p, hsa-miR-1288-5p, hsa-miR-3064-5p, hsa-miR-6868-3p,
hsa-miR-657, hsa-miR-132-3p, hsa-miR-5010-5p, hsa-miR-4738-3p, hsa-miR-6779-5p, hsa-miR-1269b, hsa-miR-548h-5p, hsa-miR-195-5p, hsa-miR-4725-3p, hsa-miR-6784-5p, hsa-miR-152-5p, hsa-miR-6865-5p, hsa-miR-632, hsa-miR-6510-5p, hsa-miR-4520-3p, hsa-miR-6516-3p, hsa-miR-4725-5p, hsa-miR-21-3p, hsa-miR-6783-3p, hsa-miR-6777-3p, hsa-miR-6864-3p, hsa-miR-5089-3p, hsa-miR-6129, hsa-miR-4524b-3p, hsa-miR-4524a-5p,
hsa-miR-454-3p, hsa-miR-4524b-5p
